# negative regulation of angiogenesis (GO:0016525)

Organism: Homo sapiens
Source: miEAA, GO Annotations indirect mature

microRNAs (1143):
hsa-miR-628-3p, hsa-miR-6855-3p, hsa-miR-6129, hsa-miR-455-3p, hsa-miR-520f-3p, hsa-miR-378c, hsa-miR-150-5p, hsa-miR-6769a-5p, hsa-miR-129-1-3p, hsa-miR-6126, hsa-miR-3187-3p, hsa-miR-3616-3p, hsa-miR-126-3p, hsa-miR-608, hsa-miR-93-5p, hsa-miR-6735-5p, hsa-miR-6756-3p, hsa-miR-7845-5p, hsa-miR-6767-5p, hsa-miR-646, hsa-miR-6888-3p, hsa-miR-4418, hsa-miR-619-5p, hsa-miR-3184-3p, hsa-miR-744-5p,
hsa-miR-4539, hsa-miR-7151-3p, hsa-miR-3155b, hsa-miR-5193, hsa-miR-4684-5p, hsa-miR-181a-5p, hsa-miR-6811-5p, hsa-miR-19b-3p, hsa-miR-548n, hsa-miR-4446-5p, hsa-miR-4492, hsa-miR-520d-3p, hsa-miR-4279, hsa-miR-3160-3p, hsa-miR-149-5p, hsa-miR-548c-3p, hsa-miR-509-3-5p, hsa-miR-483-3p, hsa-miR-23a-3p, hsa-miR-1227-3p, hsa-miR-6771-5p, hsa-miR-4665-5p, hsa-miR-6761-5p, hsa-miR-650, hsa-miR-4690-5p,
hsa-miR-32-3p, hsa-miR-510-3p, hsa-miR-3529-3p, hsa-miR-3194-5p, hsa-miR-454-3p, hsa-miR-3689a-3p, hsa-miR-6785-5p, hsa-miR-423-3p, hsa-miR-588, hsa-miR-103a-3p, hsa-miR-6893-5p, hsa-miR-8082, hsa-miR-548f-5p, hsa-let-7f-5p, hsa-miR-4269, hsa-miR-200b-3p, hsa-miR-5009-5p, hsa-miR-147b-3p, hsa-miR-6736-5p, hsa-miR-1909-5p, hsa-miR-190a-5p, hsa-miR-1914-3p, hsa-miR-7843-5p, hsa-miR-6131, hsa-miR-3194-3p,
hsa-miR-3609, hsa-miR-6715b-5p, hsa-miR-3127-3p, hsa-miR-139-3p, hsa-miR-302d-5p, hsa-miR-330-3p, hsa-miR-1228-3p, hsa-miR-4775, hsa-miR-4471, hsa-miR-450a-1-3p, hsa-miR-6805-3p, hsa-miR-4700-5p, hsa-miR-562, hsa-miR-5571-5p, hsa-miR-6860, hsa-miR-6805-5p, hsa-miR-373-3p, hsa-miR-379-5p, hsa-miR-128-1-5p, hsa-miR-4791, hsa-miR-4755-3p, hsa-miR-192-5p, hsa-miR-3615, hsa-miR-6763-5p, hsa-miR-4287,
hsa-miR-550a-3p, hsa-miR-31-3p, hsa-miR-4505, hsa-miR-3682-5p, hsa-miR-6829-3p, hsa-miR-6870-5p, hsa-miR-183-3p, hsa-miR-26a-5p, hsa-miR-4770, hsa-miR-29a-3p, hsa-miR-5008-5p, hsa-miR-122b-5p, hsa-miR-3155a, hsa-miR-6778-5p, hsa-miR-4525, hsa-miR-3675-3p, hsa-miR-503-5p, hsa-miR-133a-3p, hsa-miR-4288, hsa-miR-6834-3p, hsa-miR-660-3p, hsa-miR-92b-3p, hsa-miR-5787, hsa-miR-6769b-3p, hsa-miR-3121-3p,
hsa-miR-7155-5p, hsa-miR-939-5p, hsa-miR-4727-5p, hsa-miR-491-5p, hsa-miR-125b-5p, hsa-miR-7160-5p, hsa-miR-6512-3p, hsa-miR-548h-3p, hsa-miR-6510-3p, hsa-miR-6511b-3p, hsa-miR-3612, hsa-miR-1976, hsa-miR-6769b-5p, hsa-miR-6741-5p, hsa-miR-302b-5p, hsa-miR-548bb-3p, hsa-miR-6764-3p, hsa-miR-548aj-3p, hsa-miR-4692, hsa-miR-4774-3p, hsa-miR-219a-2-3p, hsa-miR-6770-5p, hsa-miR-6867-5p, hsa-miR-5681b, hsa-miR-4436b-5p,
hsa-miR-4488, hsa-miR-329-5p, hsa-miR-4708-5p, hsa-miR-499a-5p, hsa-miR-6783-3p, hsa-miR-5003-5p, hsa-miR-4688, hsa-miR-297, hsa-miR-6509-3p, hsa-miR-6749-3p, hsa-miR-1285-3p, hsa-miR-8062, hsa-miR-6818-5p, hsa-miR-541-5p, hsa-miR-558, hsa-miR-548x-5p, hsa-miR-6738-5p, hsa-miR-4498, hsa-miR-1266-5p, hsa-miR-8065, hsa-miR-25-5p, hsa-miR-5703, hsa-miR-3185, hsa-miR-106a-5p, hsa-miR-4302,
hsa-miR-1236-5p, hsa-miR-548ah-3p, hsa-miR-296-5p, hsa-miR-3916, hsa-miR-30a-5p, hsa-miR-1301-3p, hsa-miR-4693-3p, hsa-miR-4524a-5p, hsa-miR-302a-3p, hsa-miR-194-5p, hsa-miR-6751-3p, hsa-miR-378a-3p, hsa-miR-6878-5p, hsa-miR-196a-3p, hsa-miR-1264, hsa-miR-1275, hsa-miR-3690, hsa-miR-4777-3p, hsa-miR-4795-5p, hsa-miR-4659b-3p, hsa-let-7f-2-3p, hsa-miR-133b, hsa-miR-4728-5p, hsa-miR-625-5p, hsa-miR-1183,
hsa-miR-6765-3p, hsa-miR-584-3p, hsa-miR-485-5p, hsa-miR-4303, hsa-miR-6504-3p, hsa-miR-4428, hsa-miR-488-5p, hsa-miR-4797-5p, hsa-miR-204-5p, hsa-miR-1229-5p, hsa-miR-7515, hsa-let-7e-5p, hsa-miR-19a-3p, hsa-miR-196b-3p, hsa-miR-1251-5p, hsa-miR-939-3p, hsa-miR-6806-3p, hsa-miR-6788-5p, hsa-miR-4686, hsa-miR-3678-3p, hsa-miR-7110-5p, hsa-miR-125a-3p, hsa-miR-6808-5p, hsa-miR-183-5p, hsa-miR-6856-5p,
hsa-miR-1908-5p, hsa-miR-944, hsa-miR-665, hsa-miR-3614-3p, hsa-miR-451b, hsa-miR-4637, hsa-miR-378b, hsa-miR-128-3p, hsa-let-7c-5p, hsa-miR-335-3p, hsa-miR-624-3p, hsa-miR-203a-3p, hsa-miR-3144-3p, hsa-miR-421, hsa-miR-519b-3p, hsa-miR-4495, hsa-miR-99a-5p, hsa-miR-8485, hsa-miR-18a-3p, hsa-miR-765, hsa-miR-4458, hsa-miR-338-3p, hsa-miR-6879-5p, hsa-miR-325, hsa-miR-4655-5p,
hsa-miR-152-5p, hsa-miR-623, hsa-miR-507, hsa-miR-3941, hsa-miR-1245b-3p, hsa-miR-6783-5p, hsa-miR-4768-5p, hsa-miR-4441, hsa-miR-4722-3p, hsa-miR-135b-5p, hsa-miR-2467-3p, hsa-miR-1180-3p, hsa-miR-6819-5p, hsa-miR-425-3p, hsa-miR-3121-5p, hsa-miR-517-5p, hsa-miR-6849-3p, hsa-miR-151a-5p, hsa-miR-7157-3p, hsa-miR-6744-3p, hsa-miR-4662a-5p, hsa-miR-6514-3p, hsa-miR-550a-3-5p, hsa-miR-4276, hsa-let-7d-5p,
hsa-miR-6817-5p, hsa-miR-509-5p, hsa-miR-6824-3p, hsa-miR-7106-5p, hsa-miR-3162-3p, hsa-miR-3180-5p, hsa-miR-5587-5p, hsa-miR-4695-5p, hsa-miR-802, hsa-miR-4716-3p, hsa-miR-574-5p, hsa-miR-6864-5p, hsa-miR-30b-5p, hsa-miR-371b-5p, hsa-miR-6758-5p, hsa-miR-5194, hsa-miR-6799-5p, hsa-miR-1262, hsa-miR-508-5p, hsa-miR-21-3p, hsa-miR-6838-3p, hsa-miR-892b, hsa-miR-3928-5p, hsa-miR-3135a, hsa-miR-6875-3p,
hsa-miR-324-5p, hsa-miR-142-3p, hsa-miR-3116, hsa-miR-519a-3p, hsa-miR-628-5p, hsa-miR-5088-3p, hsa-miR-370-3p, hsa-miR-486-3p, hsa-miR-4524b-3p, hsa-miR-936, hsa-miR-373-5p, hsa-miR-2116-3p, hsa-miR-6825-5p, hsa-miR-769-3p, hsa-miR-320c, hsa-miR-4270, hsa-miR-1247-3p, hsa-miR-744-3p, hsa-miR-195-5p, hsa-miR-5006-3p, hsa-miR-4696, hsa-miR-6791-3p, hsa-miR-760, hsa-miR-520a-3p, hsa-miR-4782-5p,
hsa-miR-3671, hsa-miR-374b-3p, hsa-miR-5007-3p, hsa-miR-211-5p, hsa-miR-5195-5p, hsa-miR-200c-3p, hsa-miR-182-5p, hsa-let-7g-5p, hsa-miR-4443, hsa-miR-423-5p, hsa-miR-302a-5p, hsa-miR-1277-5p, hsa-miR-6840-3p, hsa-miR-372-5p, hsa-miR-8084, hsa-miR-3689c, hsa-miR-5008-3p, hsa-miR-3191-5p, hsa-miR-3679-3p, hsa-miR-5001-3p, hsa-miR-548j-3p, hsa-miR-4515, hsa-miR-557, hsa-miR-520f-5p, hsa-miR-8052,
hsa-miR-8063, hsa-miR-3664-5p, hsa-miR-4668-3p, hsa-miR-548at-5p, hsa-miR-548ao-5p, hsa-miR-20b-5p, hsa-miR-561-3p, hsa-miR-6748-5p, hsa-miR-619-3p, hsa-miR-6818-3p, hsa-miR-3166, hsa-miR-1252-3p, hsa-miR-4765, hsa-miR-610, hsa-miR-3118, hsa-miR-5187-5p, hsa-miR-4793-3p, hsa-miR-422a, hsa-miR-6752-5p, hsa-miR-5582-3p, hsa-miR-4793-5p, hsa-miR-605-5p, hsa-miR-30c-1-3p, hsa-miR-4294, hsa-miR-206,
hsa-miR-637, hsa-miR-6854-3p, hsa-miR-3153, hsa-miR-30d-5p, hsa-miR-4290, hsa-miR-365b-3p, hsa-miR-4257, hsa-miR-23a-5p, hsa-miR-6821-3p, hsa-miR-762, hsa-miR-146a-5p, hsa-miR-1207-5p, hsa-miR-134-5p, hsa-miR-3672, hsa-miR-23b-5p, hsa-miR-632, hsa-miR-602, hsa-miR-4510, hsa-miR-450b-5p, hsa-miR-301b-3p, hsa-miR-6780a-3p, hsa-miR-212-3p, hsa-miR-326, hsa-miR-4472, hsa-miR-510-5p,
hsa-miR-548ao-3p, hsa-miR-1226-3p, hsa-miR-506-5p, hsa-miR-8059, hsa-miR-378a-5p, hsa-miR-7-2-3p, hsa-miR-133a-5p, hsa-miR-6130, hsa-miR-6731-5p, hsa-miR-21-5p, hsa-miR-302d-3p, hsa-miR-4537, hsa-miR-3133, hsa-miR-222-5p, hsa-miR-4476, hsa-miR-185-5p, hsa-miR-3529-5p, hsa-miR-548b-3p, hsa-miR-6732-5p, hsa-miR-431-5p, hsa-miR-4747-5p, hsa-miR-1224-3p, hsa-miR-942-5p, hsa-miR-2276-5p, hsa-miR-6727-3p,
hsa-miR-378f, hsa-miR-4755-5p, hsa-miR-4681, hsa-miR-940, hsa-miR-7156-3p, hsa-miR-367-3p, hsa-miR-7849-3p, hsa-miR-3922-5p, hsa-miR-7108-5p, hsa-miR-3972, hsa-miR-4632-5p, hsa-miR-145-5p, hsa-miR-570-3p, hsa-miR-6848-3p, hsa-miR-10a-5p, hsa-miR-4769-3p, hsa-miR-4286, hsa-miR-548az-5p, hsa-miR-3661, hsa-miR-29a-5p, hsa-miR-6515-3p, hsa-miR-4534, hsa-miR-519c-3p, hsa-miR-200a-3p, hsa-miR-4457,
hsa-miR-6745, hsa-miR-5586-3p, hsa-miR-152-3p, hsa-miR-548d-3p, hsa-miR-6817-3p, hsa-miR-106b-5p, hsa-miR-205-5p, hsa-miR-6827-3p, hsa-miR-6793-3p, hsa-miR-4744, hsa-miR-363-3p, hsa-miR-105-5p, hsa-miR-6845-3p, hsa-miR-331-3p, hsa-miR-200a-5p, hsa-miR-4701-5p, hsa-miR-193a-3p, hsa-miR-4313, hsa-miR-519e-5p, hsa-miR-1292-5p, hsa-miR-5694, hsa-miR-675-3p, hsa-miR-591, hsa-miR-4649-3p, hsa-miR-4722-5p,
hsa-let-7b-5p, hsa-miR-526b-3p, hsa-miR-6133, hsa-miR-143-3p, hsa-miR-3165, hsa-miR-6807-5p, hsa-miR-8070, hsa-miR-3191-3p, hsa-miR-6733-5p, hsa-miR-363-5p, hsa-miR-92b-5p, hsa-miR-5590-3p, hsa-miR-4255, hsa-miR-378h, hsa-miR-545-3p, hsa-miR-500a-5p, hsa-miR-150-3p, hsa-miR-4271, hsa-miR-6809-3p, hsa-miR-6880-5p, hsa-miR-30e-3p, hsa-miR-151a-3p, hsa-miR-4789-5p, hsa-miR-593-3p, hsa-miR-4707-3p,
hsa-miR-3973, hsa-miR-328-3p, hsa-miR-4301, hsa-miR-29b-3p, hsa-miR-340-5p, hsa-miR-17-5p, hsa-miR-3184-5p, hsa-miR-589-3p, hsa-miR-6722-3p, hsa-miR-7154-3p, hsa-miR-139-5p, hsa-miR-15a-5p, hsa-miR-93-3p, hsa-miR-6833-3p, hsa-miR-6716-5p, hsa-miR-766-5p, hsa-miR-6511b-5p, hsa-miR-1277-3p, hsa-miR-6891-5p, hsa-miR-6747-3p, hsa-miR-1279, hsa-miR-548aq-3p, hsa-miR-4720-3p, hsa-miR-411-3p, hsa-miR-302c-3p,
hsa-miR-5695, hsa-miR-378i, hsa-miR-4474-3p, hsa-miR-6747-5p, hsa-miR-6895-5p, hsa-miR-197-3p, hsa-miR-6855-5p, hsa-miR-4478, hsa-miR-300, hsa-miR-4516, hsa-miR-186-3p, hsa-miR-4745-5p, hsa-miR-6501-3p, hsa-miR-8058, hsa-miR-6721-5p, hsa-miR-548au-3p, hsa-miR-7977, hsa-miR-6083, hsa-miR-6787-3p, hsa-miR-6832-3p, hsa-miR-7-5p, hsa-miR-6511a-3p, hsa-miR-6742-3p, hsa-miR-5680, hsa-miR-4432,
hsa-miR-520g-3p, hsa-miR-302b-3p, hsa-miR-4685-3p, hsa-miR-3156-3p, hsa-miR-4506, hsa-miR-5009-3p, hsa-miR-1271-5p, hsa-miR-128-2-5p, hsa-miR-4433a-3p, hsa-miR-1286, hsa-miR-4464, hsa-miR-518a-5p, hsa-miR-766-3p, hsa-miR-3170, hsa-miR-3150a-3p, hsa-miR-877-3p, hsa-miR-6823-3p, hsa-miR-302e, hsa-miR-7113-3p, hsa-miR-193b-3p, hsa-miR-7702, hsa-miR-6510-5p, hsa-miR-5683, hsa-miR-548e-5p, hsa-miR-1229-3p,
hsa-miR-6812-3p, hsa-miR-6820-5p, hsa-miR-146b-5p, hsa-miR-30c-2-3p, hsa-miR-450a-5p, hsa-miR-8083, hsa-miR-374b-5p, hsa-miR-98-5p, hsa-miR-542-3p, hsa-miR-3666, hsa-miR-4768-3p, hsa-miR-371a-5p, hsa-miR-548ax, hsa-miR-210-3p, hsa-miR-7110-3p, hsa-miR-3934-5p, hsa-miR-199a-5p, hsa-miR-202-3p, hsa-miR-4659a-3p, hsa-miR-30a-3p, hsa-miR-661, hsa-miR-6086, hsa-miR-6856-3p, hsa-miR-6800-3p, hsa-miR-6776-5p,
hsa-miR-153-5p, hsa-miR-1324, hsa-miR-3132, hsa-miR-3688-3p, hsa-miR-4804-3p, hsa-miR-196b-5p, hsa-miR-664a-3p, hsa-miR-4469, hsa-miR-7846-3p, hsa-miR-4524b-5p, hsa-miR-6864-3p, hsa-miR-519d-5p, hsa-miR-618, hsa-miR-5572, hsa-miR-1303, hsa-miR-5691, hsa-miR-6848-5p, hsa-miR-6859-5p, hsa-miR-3201, hsa-miR-4633-5p, hsa-miR-181a-2-3p, hsa-miR-1468-3p, hsa-miR-190b-5p, hsa-miR-140-3p, hsa-miR-1292-3p,
hsa-miR-4756-5p, hsa-miR-662, hsa-miR-204-3p, hsa-miR-181c-5p, hsa-miR-1909-3p, hsa-miR-581, hsa-miR-548ae-3p, hsa-miR-4739, hsa-miR-3117-5p, hsa-miR-100-3p, hsa-miR-548ac, hsa-miR-4275, hsa-miR-1231, hsa-miR-1238-5p, hsa-miR-6881-3p, hsa-miR-515-5p, hsa-miR-6845-5p, hsa-miR-346, hsa-miR-4455, hsa-miR-5692a, hsa-miR-922, hsa-miR-8089, hsa-miR-6842-5p, hsa-miR-4758-5p, hsa-miR-5700,
hsa-miR-6874-5p, hsa-miR-5699-5p, hsa-miR-4651, hsa-miR-6831-5p, hsa-miR-548g-5p, hsa-miR-664a-5p, hsa-miR-4753-3p, hsa-miR-3183, hsa-miR-383-3p, hsa-miR-548am-3p, hsa-miR-548t-3p, hsa-miR-103a-2-5p, hsa-miR-6794-5p, hsa-miR-6887-5p, hsa-miR-518c-5p, hsa-miR-520c-3p, hsa-miR-516a-3p, hsa-miR-938, hsa-miR-218-5p, hsa-miR-6127, hsa-miR-484, hsa-miR-1293, hsa-miR-1296-3p, hsa-miR-4500, hsa-miR-6790-3p,
hsa-miR-6813-5p, hsa-miR-656-5p, hsa-miR-6787-5p, hsa-miR-4794, hsa-miR-4657, hsa-miR-605-3p, hsa-miR-642a-5p, hsa-miR-4295, hsa-miR-211-3p, hsa-miR-1343-3p, hsa-miR-1305, hsa-miR-34a-5p, hsa-miR-6892-3p, hsa-miR-6835-3p, hsa-miR-3120-5p, hsa-miR-5186, hsa-miR-4327, hsa-miR-4748, hsa-miR-6778-3p, hsa-miR-4487, hsa-miR-30d-3p, hsa-miR-4723-3p, hsa-miR-6758-3p, hsa-miR-552-3p, hsa-miR-4289,
hsa-miR-527, hsa-miR-4433b-5p, hsa-miR-6762-5p, hsa-miR-4713-5p, hsa-miR-6851-5p, hsa-miR-1253, hsa-miR-203b-3p, hsa-miR-2278, hsa-miR-7853-5p, hsa-miR-362-3p, hsa-miR-1237-5p, hsa-miR-5010-3p, hsa-miR-4433a-5p, hsa-miR-6779-5p, hsa-miR-3942-3p, hsa-miR-1250-3p, hsa-miR-485-3p, hsa-miR-6820-3p, hsa-miR-5696, hsa-miR-5591-3p, hsa-miR-639, hsa-miR-3689d, hsa-miR-6867-3p, hsa-miR-4522, hsa-miR-378d,
hsa-miR-324-3p, hsa-miR-4667-5p, hsa-miR-4731-5p, hsa-miR-6846-5p, hsa-miR-1233-3p, hsa-miR-4435, hsa-miR-340-3p, hsa-miR-7703, hsa-miR-4717-3p, hsa-miR-6516-5p, hsa-miR-6720-5p, hsa-miR-4438, hsa-miR-658, hsa-miR-5089-5p, hsa-miR-193b-5p, hsa-miR-7111-5p, hsa-let-7i-5p, hsa-miR-3193, hsa-miR-5688, hsa-miR-6736-3p, hsa-miR-378j, hsa-miR-7158-3p, hsa-miR-4514, hsa-miR-8085, hsa-miR-221-3p,
hsa-miR-6889-5p, hsa-let-7a-5p, hsa-miR-4518, hsa-miR-4450, hsa-miR-548m, hsa-miR-520h, hsa-miR-664b-3p, hsa-miR-1913, hsa-miR-8055, hsa-miR-6766-3p, hsa-miR-3665, hsa-miR-5196-3p, hsa-miR-6809-5p, hsa-miR-6722-5p, hsa-miR-511-3p, hsa-miR-4312, hsa-miR-380-3p, hsa-miR-6890-3p, hsa-miR-15b-5p, hsa-miR-25-3p, hsa-miR-377-5p, hsa-miR-6734-3p, hsa-miR-548t-5p, hsa-miR-6746-5p, hsa-miR-4310,
hsa-miR-302c-5p, hsa-miR-3929, hsa-miR-1972, hsa-miR-5189-5p, hsa-miR-5581-5p, hsa-miR-877-5p, hsa-miR-6873-3p, hsa-miR-4735-5p, hsa-miR-27b-3p, hsa-miR-6780b-5p, hsa-miR-6883-5p, hsa-miR-6886-3p, hsa-miR-6795-5p, hsa-miR-372-3p, hsa-miR-6741-3p, hsa-miR-138-1-3p, hsa-miR-3667-3p, hsa-miR-5589-5p, hsa-miR-138-5p, hsa-miR-548l, hsa-miR-6812-5p, hsa-miR-3663-5p, hsa-miR-144-5p, hsa-miR-125a-5p, hsa-miR-135a-5p,
hsa-miR-4475, hsa-miR-4325, hsa-miR-6768-3p, hsa-miR-4782-3p, hsa-miR-4726-3p, hsa-miR-3927-3p, hsa-miR-424-5p, hsa-miR-196a-5p, hsa-miR-197-5p, hsa-miR-122-5p, hsa-miR-6499-3p, hsa-miR-1252-5p, hsa-miR-361-3p, hsa-miR-3136-5p, hsa-miR-6814-5p, hsa-miR-512-3p, hsa-miR-4680-5p, hsa-miR-3179, hsa-miR-4693-5p, hsa-miR-6843-3p, hsa-miR-20a-5p, hsa-miR-600, hsa-miR-6811-3p, hsa-miR-1271-3p, hsa-miR-4658,
hsa-miR-6857-3p, hsa-miR-2682-5p, hsa-miR-433-5p, hsa-miR-6072, hsa-miR-4638-5p, hsa-miR-6756-5p, hsa-miR-7855-5p, hsa-miR-214-5p, hsa-miR-149-3p, hsa-miR-6513-5p, hsa-miR-6861-5p, hsa-miR-6511a-5p, hsa-miR-4433b-3p, hsa-miR-4536-5p, hsa-miR-497-3p, hsa-miR-759, hsa-miR-4717-5p, hsa-miR-186-5p, hsa-miR-657, hsa-miR-4754, hsa-miR-34b-5p, hsa-miR-6777-5p, hsa-miR-5093, hsa-miR-3173-3p, hsa-miR-875-5p,
hsa-miR-506-3p, hsa-miR-3977, hsa-miR-3189-5p, hsa-miR-148a-3p, hsa-miR-1226-5p, hsa-miR-3163, hsa-miR-580-5p, hsa-miR-3202, hsa-miR-2276-3p, hsa-miR-375-3p, hsa-miR-3689b-3p, hsa-miR-3622b-5p, hsa-miR-6792-3p, hsa-miR-5047, hsa-miR-548ap-3p, hsa-miR-1227-5p, hsa-miR-29c-3p, hsa-miR-127-5p, hsa-miR-3149, hsa-miR-4252, hsa-miR-5585-3p, hsa-miR-452-3p, hsa-miR-3144-5p, hsa-miR-4763-3p, hsa-miR-652-3p,
hsa-miR-3913-5p, hsa-miR-483-5p, hsa-miR-3119, hsa-miR-603, hsa-miR-16-5p, hsa-miR-4747-3p, hsa-miR-7111-3p, hsa-miR-1470, hsa-miR-764, hsa-miR-885-5p, hsa-miR-6754-5p, hsa-miR-6764-5p, hsa-miR-6891-3p, hsa-miR-3175, hsa-miR-579-3p, hsa-miR-129-5p, hsa-miR-4999-3p, hsa-miR-548aj-5p, hsa-miR-155-5p, hsa-miR-8075, hsa-miR-92a-3p, hsa-miR-1185-1-3p, hsa-miR-6876-5p, hsa-miR-1199-5p, hsa-miR-6838-5p,
hsa-miR-137-3p, hsa-miR-653-5p, hsa-miR-6165, hsa-miR-410-3p, hsa-miR-5698, hsa-miR-4652-5p, hsa-miR-199a-3p, hsa-miR-4633-3p, hsa-miR-4723-5p, hsa-miR-4664-5p, hsa-miR-223-3p, hsa-miR-4297, hsa-miR-4736, hsa-miR-147a, hsa-miR-532-5p, hsa-miR-141-3p, hsa-miR-329-3p, hsa-miR-4742-5p, hsa-miR-6737-5p, hsa-miR-4477a, hsa-miR-6781-5p, hsa-miR-4760-3p, hsa-miR-548ah-5p, hsa-miR-34c-3p, hsa-miR-2113,
hsa-miR-31-5p, hsa-miR-660-5p, hsa-miR-4468, hsa-miR-129-2-3p, hsa-miR-4711-3p, hsa-miR-320a-3p, hsa-miR-3125, hsa-miR-6085, hsa-miR-30b-3p, hsa-miR-6873-5p, hsa-miR-4447, hsa-miR-10b-5p, hsa-miR-6839-5p, hsa-miR-223-5p, hsa-miR-512-5p, hsa-miR-5197-3p, hsa-miR-3199, hsa-miR-6890-5p, hsa-miR-126-5p, hsa-miR-887-5p, hsa-miR-519d-3p, hsa-miR-6734-5p, hsa-miR-4491, hsa-miR-4725-5p, hsa-miR-3187-5p,
hsa-miR-548x-3p, hsa-miR-6844, hsa-miR-539-3p, hsa-miR-663a, hsa-miR-4796-3p, hsa-miR-6089, hsa-miR-3688-5p, hsa-miR-190a-3p, hsa-miR-6810-5p, hsa-miR-3065-5p, hsa-miR-4266, hsa-miR-3164, hsa-miR-7-1-3p, hsa-miR-6806-5p, hsa-miR-6715b-3p, hsa-miR-1343-5p, hsa-miR-873-3p, hsa-miR-342-5p, hsa-miR-4771, hsa-miR-23b-3p, hsa-miR-550a-5p, hsa-miR-6739-5p, hsa-miR-6870-3p, hsa-miR-590-3p, hsa-miR-1321,
hsa-miR-219a-5p, hsa-miR-548s, hsa-miR-648, hsa-miR-4439, hsa-miR-636, hsa-miR-640, hsa-miR-30c-5p, hsa-miR-3919, hsa-miR-3646, hsa-miR-299-3p, hsa-miR-34a-3p, hsa-miR-6507-3p, hsa-miR-4683, hsa-miR-4758-3p, hsa-miR-4757-5p, hsa-miR-24-2-5p, hsa-miR-4646-3p, hsa-miR-1-3p, hsa-miR-6878-3p, hsa-miR-200b-5p, hsa-miR-607, hsa-miR-6852-5p, hsa-miR-6798-5p, hsa-miR-6895-3p, hsa-miR-132-3p,
hsa-miR-4778-3p, hsa-miR-1304-3p, hsa-miR-6500-5p, hsa-miR-6847-5p, hsa-miR-214-3p, hsa-miR-891a-3p, hsa-miR-4725-3p, hsa-miR-4710, hsa-miR-6882-3p, hsa-miR-1915-3p, hsa-miR-1236-3p, hsa-miR-1233-5p, hsa-miR-6830-5p, hsa-miR-7854-3p, hsa-miR-6737-3p, hsa-miR-6752-3p, hsa-miR-4434, hsa-miR-1202, hsa-miR-212-5p, hsa-miR-198, hsa-miR-107, hsa-miR-8074, hsa-miR-374a-5p, hsa-miR-4326, hsa-miR-8080,
hsa-miR-4719, hsa-miR-501-5p, hsa-miR-6088, hsa-miR-378e, hsa-miR-6834-5p, hsa-miR-6857-5p, hsa-miR-6830-3p, hsa-miR-4483, hsa-miR-497-5p, hsa-miR-567, hsa-miR-4528, hsa-miR-495-3p, hsa-miR-7157-5p, hsa-miR-124-3p, hsa-miR-130a-3p, hsa-miR-335-5p, hsa-miR-3154, hsa-miR-4756-3p, hsa-miR-4481, hsa-miR-612, hsa-miR-10a-3p, hsa-miR-101-3p, hsa-miR-767-5p, hsa-miR-432-5p, hsa-miR-1273h-5p,
hsa-miR-224-5p, hsa-miR-520b-3p, hsa-miR-1827, hsa-miR-6134, hsa-miR-379-3p, hsa-miR-580-3p, hsa-miR-631, hsa-miR-548aa, hsa-miR-4513, hsa-miR-6733-3p, hsa-miR-584-5p, hsa-miR-6507-5p, hsa-miR-365a-3p, hsa-miR-122-3p, hsa-miR-5706, hsa-miR-616-5p, hsa-miR-5004-5p, hsa-miR-4697-5p, hsa-miR-1307-3p, hsa-miR-142-5p, hsa-miR-487b-3p, hsa-miR-1914-5p, hsa-miR-7106-3p, hsa-miR-6780a-5p, hsa-miR-3680-3p,
hsa-miR-4667-3p, hsa-miR-3122, hsa-miR-6506-5p, hsa-miR-6790-5p, hsa-miR-4281, hsa-miR-6826-3p, hsa-miR-96-5p, hsa-miR-200c-5p, hsa-miR-5585-5p, hsa-miR-4436b-3p, hsa-miR-4790-3p, hsa-miR-5196-5p, hsa-miR-27b-5p, hsa-miR-1910-3p, hsa-miR-330-5p, hsa-miR-2681-3p, hsa-miR-130b-3p, hsa-miR-17-3p, hsa-miR-3907, hsa-miR-6884-5p, hsa-miR-148b-3p, hsa-miR-5693, hsa-miR-32-5p, hsa-miR-532-3p, hsa-miR-4284,
hsa-miR-30e-5p, hsa-miR-4721, hsa-miR-27a-3p, hsa-miR-3140-3p, hsa-miR-4779, hsa-miR-615-3p, hsa-miR-5011-5p, hsa-miR-449c-5p, hsa-miR-92a-2-5p, hsa-miR-5010-5p, hsa-miR-1228-5p, hsa-miR-651-3p, hsa-miR-4753-5p, hsa-miR-520e-3p, hsa-miR-1185-2-3p, hsa-miR-2114-5p, hsa-miR-625-3p, hsa-miR-1288-3p, hsa-miR-6738-3p, hsa-miR-130b-5p, hsa-miR-548z, hsa-miR-1205, hsa-miR-6836-3p, hsa-miR-670-3p, hsa-miR-659-3p,
hsa-miR-301a-3p, hsa-miR-4802-5p, hsa-miR-215-5p, hsa-miR-4254, hsa-miR-2114-3p, hsa-miR-548aw, hsa-miR-425-5p, hsa-miR-140-5p, hsa-miR-943, hsa-miR-6885-3p, hsa-miR-6766-5p, hsa-miR-4678, hsa-miR-5001-5p, hsa-miR-4701-3p, hsa-miR-873-5p, hsa-miR-3124-3p, hsa-miR-4743-5p, hsa-miR-26b-5p
